Organism: Drosophila melanogaster
Source: FlyBase phenotype annotations (phenotypic class, or the anatomical structure affected)

Genes whose perturbation gives this phenotype (1):
- insc (inscuteable): insc<22> PMID:11171389

Phenotype: abdominal ventral sensillum campaniformium vc4b
